Relations of Saccharomyces cerevisiae CCA1 in curated interaction databases, through Pathway Commons

CCA1 interacts with EAF1 (IntAct) [PMID 16554755]; ENO2 (IntAct/BioGRID) [PMID 11805826, 16429126]; INO80 (IntAct) [PMID 16554755]; RAD1 (IntAct) [PMID 10688190]; SSA1 (IntAct) [PMID 19536198]; SSA2 (IntAct) [PMID 16429126]; TRA1 (IntAct) [PMID 16554755]; VPS72 (IntAct) [PMID 16554755].